# synaptic vesicle budding from endosome

Organism: Macaca mulatta
Source: Gene Ontology annotations
Aspect: biological process
Evidence codes: IBA biological aspect of ancestor; IEA electronic annotation

Budding of synaptic vesicles during the formation of constitutive recycling vesicles from early endosomes.

Genes annotated directly (2):
- AP3D1 (adaptor related protein complex 3 subunit delta 1): involved in, IBA; IEA
- EPHX4 (epoxide hydrolase 4): involved in, IEA

Identifier: GO:0016182
Synonyms: synaptic vesicle budding involved in synaptic vesicle exocytosis
Parent terms: is a intracellular transport; is a synaptic vesicle budding; is a vesicle-mediated transport in synapse; part of synaptic vesicle recycling via endosome
